# Cholesterol gallstones

Organism: Homo sapiens
Source: DisGeNET, all sources
Class: Disease or Syndrome

Score 0.1 to 0.3 (6):
- ABCB4 (ATP binding cassette subfamily B member 4)
- CYP7A1 (cytochrome P450 family 7 subfamily A member 1)
- CFTR (CF transmembrane conductance regulator)
- PRSS1 (serine protease 1)
- SPINK1 (serine peptidase inhibitor Kazal type 1)
- CTRC (chymotrypsin C)

Score below 0.1, mostly text-mined (45):
- ABCG8 (ATP binding cassette subfamily G member 8)
- NPC1L1 (NPC1 like intracellular cholesterol transporter 1)
- APOB (apolipoprotein B)
- CCK (cholecystokinin)
- APOE (apolipoprotein E)
- CCKAR (cholecystokinin A receptor)
- PLA2G1B (phospholipase A2 group IB)
- PLA2G2A (phospholipase A2 group IIA)
- SCP2 (sterol carrier protein 2)
- SPP1 (secreted phosphoprotein 1)
- YWHAZ (tyrosine 3-monooxygenase/tryptophan 5-monooxygenase activation protein zeta)
- ABCB11 (ATP binding cassette subfamily B member 11)
- XPR1 (xenotropic and polytropic retrovirus receptor 1)
- NR1H4 (nuclear receptor subfamily 1 group H member 4)
- ABCG5 (ATP binding cassette subfamily G member 5)
- PLB1 (phospholipase B1)
- ABCA4 (ATP binding cassette subfamily A member 4)
- ACAT2 (acetyl-CoA acetyltransferase 2)
- ADRB3 (adrenoceptor beta 3)
- APOA1 (apolipoprotein A1)
- CETP (cholesteryl ester transfer protein)
- CPE (carboxypeptidase E)
- CLDN3 (claudin 3)
- CYP8B1 (cytochrome P450 family 8 subfamily B member 1)
- CYP27A1 (cytochrome P450 family 27 subfamily A member 1)
- ESR1 (estrogen receptor 1)
- GUSB (glucuronidase beta)
- HIF1A (hypoxia inducible factor 1 subunit alpha)
- PPARG (peroxisome proliferator activated receptor gamma)
- PRKCB (protein kinase C beta)
- RBP4 (retinol binding protein 4)
- SLC11A1 (solute carrier family 11 member 1)
- STAT5A (signal transducer and activator of transcription 5A)
- STAT5B (signal transducer and activator of transcription 5B)
- HNF1A (HNF1 homeobox A)
- PLA2G6 (phospholipase A2 group VI)
- CLDN2 (claudin 2)
- ADIPOQ (adiponectin, C1Q and collagen domain containing)
- NR1I3 (nuclear receptor subfamily 1 group I member 3)
- PPARGC1A (PPARG coactivator 1 alpha)
- SIRT1 (sirtuin 1)
- SEC14L2 (SEC14 like lipid binding 2)
- UGT1A1 (UDP glucuronosyltransferase family 1 member A1)
- ATAD1 (ATPase family AAA domain containing 1)
- PPARGC1B (PPARG coactivator 1 beta)

UMLS: C0856727
